# Rhinovirus C protease 2A

Organism: Homo sapiens
Source: Enrichr library Virus-Host PPI P-HIPSTer 2020
Set type: human proteins that interact, or are predicted to interact, with a virus or viral protein
Resource: http://phipster.org/

Genes (18):
- BAG3 (BAG cochaperone 3)
- BRCA1 (BRCA1 DNA repair associated)
- DIAPH1 (diaphanous related formin 1)
- EZR (ezrin)
- FASLG (Fas ligand)
- GRB2 (growth factor receptor bound protein 2)
- PFAS (phosphoribosylformylglycinamidine synthase)
- SFN (stratifin)
- SRC (SRC proto-oncogene, non-receptor tyrosine kinase)
- SRPK2 (SRSF protein kinase 2)
- STAT1 (signal transducer and activator of transcription 1)
- STAT3 (signal transducer and activator of transcription 3)
- YWHAB (tyrosine 3-monooxygenase/tryptophan 5-monooxygenase activation protein beta)
- YWHAE (tyrosine 3-monooxygenase/tryptophan 5-monooxygenase activation protein epsilon)
- YWHAG (tyrosine 3-monooxygenase/tryptophan 5-monooxygenase activation protein gamma)
- YWHAH (tyrosine 3-monooxygenase/tryptophan 5-monooxygenase activation protein eta)
- YWHAQ (tyrosine 3-monooxygenase/tryptophan 5-monooxygenase activation protein theta)
- YWHAZ (tyrosine 3-monooxygenase/tryptophan 5-monooxygenase activation protein zeta)
